# PML body

Organism: Xenopus tropicalis
Source: Gene Ontology annotations
Aspect: cellular component
Evidence codes: IBA biological aspect of ancestor; IEA electronic annotation; ISS sequence or structural similarity

A class of nuclear body; they react against SP100 auto-antibodies (PML, promyelocytic leukemia); cells typically contain 10-30 PML bodies per nucleus; alterations in the localization of PML bodies occurs after viral infection.

Genes annotated directly (7):
- casp8ap2 (caspase 8 associated protein 2): located in, IEA | is active in, IBA
- chfr (checkpoint with forkhead and ring finger domains, E3 ubiquitin protein ligase): located in, ISS; IEA
- daxx (death-associated protein 6): located in, IEA | is active in, IBA
- hipk2 (homeodomain interacting protein kinase 2): colocalizes with, IBA
- n4bp1 (nedd4 binding protein 1): located in, ISS; IEA | is active in, IBA
- rnf4 (ring finger protein 4): located in, IEA | colocalizes with, IBA
- rpa2 (replication protein A2): located in, ISS; IEA

Genes annotated directly: located in, IEA (22):
ankrd2, ark2c, chek2, hmbox1, khnyn, mapk7, mtor, nbn, ppargc1a, pten, rfwd3, rnf111, rpa1, sqstm1, sumo1, sumo3, tdp2, tenm2, usp7, zc3h12a, zc3h12b, zc3h12c

Genes annotated directly: is active in, IBA (7):
- chn2 (chimerin 2)
- hipk1 (homeodomain interacting protein kinase 1)
- hipk3 (homeodomain interacting protein kinase 3)
- LOC100490513
- LOC101730243
- LOC105945150 (MORC family CW-type zinc finger protein 3)
- morc3 (MORC family CW-type zinc finger 3)

Identifier: GO:0016605
Synonyms: ND10; PML NB; PML nuclear body
Parent terms: is a nuclear body
